Organism: Rattus norvegicus
Source: SMPDB, Enrichment Map gene sets
Note: members projected from human orthologs

Genes (7):
Gnaq, Gnb1, Prkcb, Hrh1, Itpr1, Plcb1, Nfkb1

Pathway: Triprolidine H1-Antihistamine Action
Identifier: SMP0057581
